Organism: Homo sapiens
Source: ChEA3 tissue library, fibroblast
Content: genes co-expressed with the factor in samples of this tissue

Co-expressed genes (300):
RLF RALGAPA1 RANBP2 TET2 MATR3 DICER1 MED13 BRAF AFF4 HIVEP2 CPEB4 BIRC6 RORA MGA CEP85L KMT2C KIDINS220 BDP1 BLTP3B BCL2L1 RIMOC1 AKAP11 APC MYT1L MIER3
ANKRD13C SF3B1 PHF3 SMCHD1 ZDBF2 RGPD5 DUSP8 LATS1 CLASP2 RLIM LMTK2 ZC3H6 XPR1 CAMSAP2 JMY KMT2A ZNF292 CSRNP3 ATP6V1C1 CEP350 ASH1L CLTC NRIP1 ARHGAP5 GOLGA4
IGF1 LCOR ARID4A SCAF8 SIM2 MIA3 ANKRD17 RGPD8 NRSN1 BCLAF1 GPRIN3 FEM1B GRM5 ZNF644 RC3H2 RBM15 WAC DST SECISBP2L TAOK1 KIF5C CDR1 HERC1 HLF PAG1
CEP120 KRTAP5-2 RMND5A NR1D1 UVRAG RRN3 SOD2 WDFY3 RARB PTEN SLC25A32 SETX ZFR NCOA1 SBF2 HAPSTR1 TTBK1 PIK3R1 INSL4 PPM1L ZNF791 SYNE1 SNAP25 BLTP1 PPM1D
NF1 RUFY3 TULP4 DDX6 PEG10 NCAM2 FBXL21P FBXO16 ZNF776 MCM8 RICTOR PPP6R3 NDUFS1 REV3L HELZ ROBO1 PANK3 GAPVD1 PCM1 PDE4D ELMOD1 ARK2N KDM7A LNPEP FAM91A1
RB1CC1 RP11-90H3.1 DUSP26 RRM2B MTCL3 SPG11 PRDM7 CANX RPL31P12 FOXK1 PCSK2 HLA-B TMOD2 YTHDC1 CSNK1G1 DGKE AKAP9 EPB41L3 CXCL2 NAMPT PPATP1 SEC24A EPC2 RP11-341N2.5 CAMK4
HECTD1 ATF7IP2 TRPS1 DDX3X RALGAPB RIMBP2 WASHC4 CRY2 FBXW7 TNFAIP3 RPL34P31 CAND1 CNTN1 NCOA3 LEMD3 GUCY1A2 UBC HIPK1 NELFA ZNF518B CHD1 KLHL15 LTA PTPRE PJA2
RRAGD DCLK1 ZNF274 ALMS1 SNAP91 LIN7A PCSK1N UBE3A MEF2C UBR1 ZBTB37 ZC3H12C LONRF3 RABEP1 ARHGEF12 PARP8 ZNF91 FKTN BLOC1S6 ANKEF1 ATR TBC1D8B CTDSPL2 SACS NBPF22P
SRGAP3 CACNA1G VPS13C BRWD1 RP11-87N3.6 NRXN2 ATAD2B ZBTB10 SLC23A2 CCP110 NSD3 ZC3H11A HIPK3 BTAF1 SMIM31 AC012078.2 INO80D ZNF124 LYSMD3 LYST CSRNP1 CEP170 TRIM9 KIF3A SEMA6D
FAT3 PPFIA2 PCLO CHM SFPQ MYCBP2 SYP JUN DOK6 ZNF609 MICU3 PDS5B SOCS4 ITCH RP11-157L3.11 SMG1 DHRS3 MTMR9 CRY1 PCNX1 DHX36 CERS6 AZIN1 UBR5 SBNO1
KIF1B XRN1 BACH1 FOSB ITPR1 NFIA LMBR1 MAP3K10 ELK4 CEP192 SRSF3 SLF2 BHLHE40 R3HDM2P1 LINC02693 TNKS2 RO60 USP42 DYNC1H1 MTCO2P17 IPMK NCKAP1 NUDT17 SP4 WDR7
ATF3 SYCE1L ATF2 MKLN1 NBEA APPL1 RP11-463O9.1 TNFRSF1B CYFIP2 ZNF281 RP11-95I19.1 EFNA3 RP11-313I2.6 PPP4R2 TXLNB HNRNPU RC3H1 SRFBP1 MRPL57P3 DUX4L4 XIAP RNF212 TMEM45A UBE2Q2P8 GUCY1A1

Transcription factor: ZBTB21 (zinc finger and BTB domain containing 21)
